Gene set: MICROTUBULE ORGANIZING CENTER
Species: Homo sapiens
Database: Enrichr library COMPARTMENTS Curated 2025
Set type: proteins located in a subcellular compartment
Resource: https://compartments.jensenlab.org/Search

Genes (758):
AAAS, ABCA2, ACADS, ACTR1A, ACTR1B, ACTR8, AGBL2, AGBL3, AGBL4, AHI1, AJUBA, AK5, AK6, AKAP11, AKAP9, AKNA, ALDOB, ALMS1, ALPK1, ALPK3, ALS2, ANKRD26, ANKRD7, ANKS1B, APEX1,
ARFGEF2, ARHGAP35, ARHGEF10, ARHGEF7, ARL2, ARL2BP, ARL3, ARMC9, ATF5, ATM, ATXN10, AUNIP, AURKA, AURKB, AURKC, AXIN2, B9D1, B9D2, BBOF1, BBS1, BBS2, BBS4, BBS5, BBS7, BBS9,
BCAS2, BCCIP, BCL2L1, BICD1, BICD2, BICDL1, BIRC5, BIRC6, BIRC7, BLOC1S2, BOD1, BRCA1, BRCA2, BRSK1, BRSK2, BUB1B, C2CD3, C2CD5, CABCOCO1, CADPS2, CALM1, CALM2, CALM3, CALML3, CAMSAP1,
CAMSAP2, CAMSAP3, CAPN7, CAPRIN2, CBY1, CCDC102B, CCDC112, CCDC116, CCDC120, CCDC13, CCDC14, CCDC146, CCDC15, CCDC170, CCDC178, CCDC18, CCDC22, CCDC28B, CCDC38, CCDC42, CCDC57, CCDC61, CCDC66, CCDC68, CCDC77,
CCDC78, CCDC8, CCDC81, CCDC85B, CCDC88A, CCDC88B, CCDC88C, CCDC92, CCHCR1, CCNA1, CCNA2, CCNB1, CCNB2, CCNB3, CCND1, CCND2, CCND3, CCNE1, CCNE2, CCNF, CCNJ, CCNJL, CCNO, CCNP, CCP110,
CCSAP, CCT4, CCT5, CCT8, CD2AP, CD86, CDC14A, CDC16, CDC25B, CDC27, CDC42BPG, CDC45, CDK1, CDK10, CDK2, CDK5RAP2, CDK5RAP3, CDK6, CDKL2, CDKL5, CENATAC, CENPU, CEP104, CEP112, CEP120,
CEP126, CEP128, CEP131, CEP135, CEP152, CEP162, CEP164, CEP170, CEP19, CEP192, CEP20, CEP250, CEP290, CEP295, CEP295NL, CEP350, CEP41, CEP43, CEP44, CEP55, CEP57, CEP57L1, CEP63, CEP70, CEP72,
CEP76, CEP78, CEP83, CEP85, CEP85L, CEP89, CEP95, CEP97, CETN1, CETN2, CETN3, CFAP100, CFAP126, CFAP157, CFAP184, CFAP20, CFAP206, CFAP263, CFAP410, CFAP53, CFAP58, CFAP70, CHD3, CHD4, CHEK1,
CHMP1A, CHODL, CIB1, CIBAR1, CIBAR2, CILK1, CIMAP3, CIMIP2A, CIRSR, CKAP2, CKAP2L, CKAP5, CLASP1, CLASP2, CLIC4, CLIP1, CNTLN, CNTRL, CNTROB, CPAP, CPLANE2, CRACR2A, CRMP1, CROCC, CROCC2,
CRTAC1, CSAG1, CSNK1A1, CSNK1D, CSPP1, CTAG2, CTDP1, CTNNB1, CTNNBL1, CTSC, CUL3, CUL7, CYLD, CYTH4, DAAM1, DAW1, DBH, DCAF1, DCAF12, DCAF13, DCDC2, DCDC2B, DCDC2C, DCLRE1B, DCTN1,
DCTN2, DCTN3, DCTN4, DCTN5, DCTN6, DDHD2, DDX11, DDX3X, DENND1C, DEUP1, DHX9, DIS3L, DISC1, DLG5, DLGAP5, DNM2, DPF2, DRC10, DRC2, DRC4, DRD4, DTL, DTX4, DYNC1H1, DYNC1I2,
DYNC1LI1, DYNC1LI2, DYNC2I1, DYNC2I2, DYNC2LI1, DYNLL1, DYNLL2, DYNLRB1, DYNLRB2, DYNLT4, DYRK3, DYSF, DZANK1, DZIP1, DZIP1L, E2F1, ECPAS, EEF1AKMT3, EFHC1, EFHC2, EML4, ENKD1, ENTR1, EPS8L2, ERC1,
ERCC6L2, ESPL1, EVC, EVI5, EXOC4, EXOC7, EYA3, FAM110A, FAM161A, FAM184A, FANCE, FANK1, FBF1, FBXL7, FBXW11, FBXW8, FLCN, FLII, FLOT1, FNIP2, FRMD8, FSD1, GEN1, GIT1, GLE1,
GNAI1, GNAI2, GNAI3, GPAA1, GPR174, GPSM2, GSK3B, H2AX, HARBI1, HASPIN, HAUS1, HAUS2, HAUS3, HAUS4, HAUS5, HAUS6, HAUS7, HAUS8, HDAC6, HEPACAM2, HERC2, HIPK1, HMBOX1, HMMR, HNMT,
HNRNPU, HOOK1, HOOK2, HOOK3, HORMAD2, HOXB4, HSF1, HSPA1A, HSPA1B, HSPA6, HYLS1, IFT122, IFT140, IFT172, IFT20, IFT25, IFT38, IFT43, IFT46, IFT52, IFT54, IFT56, IFT57, IFT80, IFT81,
IFT88, IL1RN, IL4R, ILK, ILRUN, INTU, IQCB1, IST1, ITGB1BP1, ITGB6, ITSN2, IVL, JADE1, JTB, KAT2A, KAT2B, KATNA1, KATNAL1, KATNAL2, KATNB1, KATNBL1, KCTD1, KEAP1, KHDC3L, KIAA0586,
KIAA0753, KIAA1217, KIF13A, KIF15, KIF17, KIF18A, KIF20B, KIF23, KIF24, KIF25, KIF2A, KIF2B, KIF2C, KIF3A, KIF3B, KIF5B, KIF7, KIFAP3, KIFC1, KIFC2, KIFC3, KIZ, KLHL12, KLHL22, KLHL4,
KNCN, KNSTRN, KRT18, LATS2, LCA5, LCK, LEO1, LHCGR, LIMK2, LRIF1, LRRC45, LRRC49, LRRC7, LRRCC1, LUZP1, LZTS2, MAD1L1, MAGI2, MAMLD1, MAP10, MAP1S, MAP3K11, MAP4, MAPK15, MAPKAPK2,
MAPRE1, MAPRE2, MAPRE3, MARCHF7, MARK4, MASTL, MCM3, MECP2, MFAP1, MIB1, MISP, MKKS, MKS1, MLF1, MPG, MPHOSPH9, MPLKIP, MTUS1, MVB12A, MYOF, MZT1, MZT2A, MZT2B, NAA11, NAA40,
NCAPG, NCKAP5L, NDC80, NDE1, NDEL1, NDRG1, NEDD1, NEDD9, NEK1, NEK2, NEK6, NEK7, NFE2L2, NFS1, NIN, NINL, NIT2, NLRC3, NLRC5, NLRP3, NME3, NME7, NPHP4, NPM1, NR0B1,
NUBP2, NUDT19, NUDT21, NUMA1, NUP62, OBSL1, ODAD3, ODF2, ODF2L, OFD1, OLA1, PACSIN2, PAFAH1B1, PARD6A, PATJ, PAX2, PBOV1, PCGF5, PCLAF, PCM1, PCNA, PCNT, PDE4DIP, PDZD2, PHF1,
PIBF1, PIK3R5, PJA2, PKHD1, PKN2, PLA2G3, PLAG1, PLEKHA7, PLEKHG6, PLK1, PLK2, PLK3, PLK4, POC1A, POC1B, POC5, PODXL, POLR3H, PPP1R12A, PPP1R35, PPP1R42, PPP2R3C, PPP2R5A, PPP4C, PPP4R2,
PPP4R3B, PRICKLE1, PRKACB, PRKAR2A, PRKAR2B, PRKCA, PRKCQ, PRKD2, PROC, PROSER3, PSEN1, PSEN2, PSMA1, PSMB4, PSMB5, PTK2, PTPN20, PTPN23, PXK, RAB11A, RAB11FIP3, RAB11FIP5, RAB23, RAB28, RAB34,
RAB3IP, RAB6C, RAB8A, RABEP2, RABGAP1, RABL2B, RABL6, RAD18, RAD51D, RAN, RANBP1, RAP1GAP2, RAPGEF6, RAPSN, RASSF1, RASSF7, RBBP6, RBM39, RGCC, RGS14, RIC8B, RILPL1, RILPL2, RITA1, RLBP1,
RNF19A, ROCK2, RPGR, RPGRIP1L, RPP25, RRAGD, RRP7A, RTRAF, RTTN, RUVBL2, SAC3D1, SASS6, SAXO1, SAXO2, SAXO4, SAXO6, SCLT1, SCYL1, SDCCAG8, SEC14L2, SEPTIN1, SERINC5, SFR1, SGO1, SIRT2,
SKA1, SKA3, SKI, SLAIN2, SLC16A1, SLC18A2, SLC1A4, SLC25A2, SLC6A4, SLF1, SMAD4, SMAD7, SMTN, SMTNL1, SMTNL2, SNAP29, SNCG, SNX10, SORBS1, SPACA9, SPAG5, SPAG9, SPAST, SPATA7, SPATC1,
SPATC1L, SPDL1, SPECC1, SPECC1L, SPICE1, SPOUT1, SPPL2B, SSNA1, SSX2IP, STAP1, STARD9, STIL, STK24, STOX1, STX1B, TACC3, TAF1D, TAPT1, TBATA, TBC1D30, TBC1D31, TBC1D7, TBCCD1, TBCD, TCEA2,
TCHP, TCP1, TEDC1, TEDC2, TEK, TEKT2, TENT5C, TESK1, TEX9, TGIF2, TMEM63A, TMEM67, TNKS, TNKS2, TOGARAM1, TOPORS, TP53, TPGS1, TRAF5, TRAPPC14, TRAT1, TRIM32, TRIM69, TSEN2, TSKS,
TTBK2, TTC12, TTC19, TTC39A, TTC8, TTI2, TTLL1, TTLL10, TTLL11, TTLL13, TTLL2, TTLL4, TTLL6, TTLL7, TTLL9, TUBD1, TUBE1, TUBG1, TUBG2, TUBGCP2, TUBGCP3, TUBGCP4, TUBGCP5, TUBGCP6, UBL4A,
UBN1, UBR4, UNC119, UPF3B, USO1, USP20, USP33, USP50, USP9X, UVRAG, UXT, VIM, VPS37A, VPS4A, VPS4B, WDR11, WDR13, WDR35, WDR62, WDR90, WRAP73, WRN, XRCC2, YTHDF2, ZBED1,
ZBED6, ZBTB1, ZFYVE19, ZFYVE26, ZMYND10, ZNF12, ZNF322, ZNF365
